MTMR10 (Homo sapiens): relations recorded in curated interaction databases

MTMR10 interacts with AATK (IntAct/BioGRID) [PMID 28065597]; ARF6 (BioGRID) [PMID 34079125]; CGN (BioGRID) [PMID 33961781]; DDX55 (BioGRID) [PMID 33961781]; DSCAM (IntAct) [PMID 35914814]; ERBB3 (IntAct/BioGRID) [PMID 28065597]; GADD45GIP1 (BioGRID) [PMID 27432908]; HUNK (IntAct) [PMID 35914814]; IDE (BioGRID) [PMID 27432908]; KIF20B (BioGRID) [PMID 33961781]; KRAS (BioGRID) [PMID 30639242, 34079125]; LCOR (IntAct) [PMID 35914814]; LIMA1 (BioGRID) [PMID 33961781]; LONP2 (BioGRID) [PMID 27432908]; LRCH3 (BioGRID) [PMID 33961781]; MEOX2 (BioGRID) [PMID 24722188]; MPRIP (BioGRID) [PMID 33961781]; MTM1 (BioGRID) [PMID 27432908]; MTMR2 (IntAct/BioGRID) [PMID 25659891, 27432908, 27880917, 28675297, 35271311]; NEXN (BioGRID) [PMID 33961781]; NMNAT1 (BioGRID) [PMID 27432908]; NRAS (BioGRID) [PMID 30639242]; NRIP1 (IntAct) [PMID 35914814]; NUDT16 (BioGRID) [PMID 27432908]; OSGEP (BioGRID) [PMID 27432908].
MTMR10 interacts with PBRM1 (BioGRID) [PMID 33961781]; PLEKHG3 (BioGRID) [PMID 33961781]; PPP1R9A (BioGRID) [PMID 33961781]; PSMB4 (IntAct) [PMID 25416956]; PTK7 (IntAct/BioGRID) [PMID 28065597]; RAC1 (BioGRID) [PMID 31871319]; RAI14 (BioGRID) [PMID 33961781]; RBM14 (BioGRID) [PMID 33961781]; RBMXL1 (BioGRID) [PMID 33961781]; SMAD5 (BIND/IntAct/BioGRID/HPRD) [PMID 15231748]; SMAD9 (BIND/IntAct/BioGRID/HPRD) [PMID 15231748]; SVIL (BioGRID) [PMID 33961781]; TP53RK (BioGRID) [PMID 27432908]; YWHAH (IntAct/BioGRID) [PMID 28514442, 33961781]; YWHAZ (BioGRID) [PMID 35271311].